# DSG2

Organism: Homo sapiens
Source: miEAA, NPInter mature

microRNAs (36):
hsa-miR-224-3p hsa-miR-195-3p hsa-miR-374b-3p hsa-miR-1323 hsa-miR-374a-3p hsa-miR-520d-3p hsa-miR-873-5p hsa-miR-1236-3p hsa-miR-34b-3p hsa-miR-4251 hsa-miR-515-3p hsa-miR-3145-3p hsa-miR-1272 hsa-miR-1183 hsa-miR-16-2-3p hsa-miR-1283 hsa-miR-655-3p hsa-miR-1264 hsa-miR-2115-3p hsa-miR-15b-5p hsa-miR-524-3p hsa-miR-1294 hsa-miR-1322 hsa-miR-1284 hsa-miR-141-3p
hsa-miR-381-3p hsa-miR-300 hsa-miR-1265 hsa-miR-575 hsa-miR-1304-5p hsa-miR-7-2-3p hsa-miR-551b-3p hsa-miR-944 hsa-miR-7-1-3p hsa-miR-618 hsa-miR-377-3p
